Transcription factor: MSH6 (mutS homolog 6)
Species: Homo sapiens
Database: TransmiR v3, ChIP-seq

Level 1: binding at a predicted promoter (2):
- hsa-mir-10396a
- hsa-mir-3648-2
